phosphatidylinositol phosphate 5-phosphatase activity
Gallus gallus, Gene Ontology annotations

Catalysis of the removal of the 5-phosphate group of a phosphatidylinositol phosphate.

Identifier: GO:0034595
Synonyms: phosphoinositide 5-phosphatase activity; polyphosphoinositol lipid 5-phosphatase activity
Parent terms: is a phosphatidylinositol phosphate phosphatase activity
Child terms with annotated genes: phosphatidylinositol-4,5-bisphosphate 5-phosphatase activity (7); phosphatidylinositol-3,4,5-trisphosphate 5-phosphatase activity (9); phosphatidylinositol-3,5-bisphosphate 5-phosphatase activity (1); phosphatidylinositol-5-phosphate phosphatase activity (2)
Aspect: molecular function
Evidence codes: IEA electronic annotation

Genes annotated directly: enables, IEA (4):
INPP5F OCRL INPP5B INPP5K

Further genes annotated to more specific terms (10):
- FIG4 (FIG4 phosphoinositide 5-phosphatase)
- INPP5D (inositol polyphosphate-5-phosphatase D)
- INPP5E (inositol polyphosphate-5-phosphatase E)
- INPP5J (inositol polyphosphate-5-phosphatase J)
- INPPL1A (inositol polyphosphate phosphatase like 1A)
- INPPL1B (inositol polyphosphate phosphatase like 1B)
- PTPMT1 (protein tyrosine phosphatase, mitochondrial 1)
- PTPRQ (protein tyrosine phosphatase, receptor type Q)
- SYNJ1 (synaptojanin 1)
- SYNJ2 (synaptojanin 2)
